P-type magnesium transporter activity
Escherichia coli K-12, Gene Ontology annotations

Enables the transfer of a solute or solutes from one side of a membrane to the other according to the reaction: ATP + H2O + Mg2+(out) = ADP + phosphate + Mg2+(in).

Identifier: GO:0015444
Synonyms: magnesium importing ATPase activity
Parent terms: is a magnesium ion transmembrane transporter activity; is a P-type ion transporter activity; is a ATPase-coupled monoatomic cation transmembrane transporter activity
Aspect: molecular function
Evidence codes: IEA electronic annotation; ISO sequence orthology

Genes annotated directly (1):
- mgtA (Mg(2(+)) importing P-type ATPase): enables, IEA; ISO PMID:9622348
